GOBP_FLAVONE_METABOLIC_PROCESS
Mus musculus, MSigDB 2026.2.Mm, GO biological process

flavone metabolic process

Exact source: GO:0051552

Members (8):
- Ugt1a2 (UDP glucuronosyltransferase 1 family, polypeptide A2)
- Ugt1a1 (UDP glucuronosyltransferase 1 family, polypeptide A1)
- Ugt1a7c (UDP glucuronosyltransferase 1 family, polypeptide A7C)
- Ugt1a6b (UDP glucuronosyltransferase 1 family, polypeptide A6B)
- Lct (lactase)
- Ugt1a6a (UDP glucuronosyltransferase 1 family, polypeptide A6A)
- Ugt1a9 (UDP glucuronosyltransferase 1 family, polypeptide A9)
- Ugt1a8 (UDP glucuronosyltransferase 1 family, polypeptide A8)
